Organism: Homo sapiens
Source: Rat Genome Database disease ontology annotations
Evidence codes: IAGP association of genotype and phenotype

Genes annotated directly (1):
- CREBBP (CREB binding lysine acetyltransferase): IAGP from ClinVar PMID:25741868

Further genes annotated to more specific terms (1):
- EP300 (EP300 lysine acetyltransferase)

Disease: Menke-Hennekam Syndrome
Identifier: DOID:9008706
Parent terms: is a intellectual disability; is a syndrome; is a Multiple Abnormalities; is a Craniofacial Abnormalities
Child terms with annotated genes: Menke-Hennekam Syndrome 2 (1); Menke-Hennekam Syndrome 1 (1)
